Organism: Homo sapiens
Source: Enrichr library COMPARTMENTS Curated 2025
Set type: proteins located in a subcellular compartment
Resource: https://compartments.jensenlab.org/Search

Genes (113):
ADCY5, BCAS3, BFSP1, BFSP2, CARMIL2, CCT8, CLDN11, CLIP1, CLK3, CTNS, DDX60, DES, DISC1, DLGAP2, DST, DTNA, EPPK1, EVPL, EXD2, GFAP, GPER1, HLA-DRB1, HOXA13, HSDL1, INA,
ING4, KRT1, KRT10, KRT13, KRT14, KRT15, KRT16, KRT17, KRT18, KRT19, KRT2, KRT20, KRT25, KRT3, KRT31, KRT36, KRT4, KRT5, KRT6A, KRT6B, KRT6C, KRT7, KRT71, KRT72, KRT73,
KRT74, KRT75, KRT76, KRT77, KRT78, KRT79, KRT8, KRT80, KRT81, KRT82, KRT83, KRT84, KRT85, KRT86, KRT9, LDLRAP1, LMNA, LMNTD2, MDN1, MICAL1, MMP14, MTRR, NCKIPSD, NDOR1, NEFH,
NEFL, NEFM, NES, NOL9, NR1I2, PFDN5, PHLDB2, PJA2, PKN2, PKP1, PKP2, PLEC, PNN, PRKCE, PRPH2, PSMD10, RAD51, RNF138, RTN2, S100A8, SAP30BP, SESTD1, SLC1A4, SLC1A6, SMARCA2,
SMG7, STN1, SYCE1L, SYNE2, SYNM, TCHP, TLK2, TTBK2, UPP2, USP32, VIM, VMAC, ZBTB35

Set: INTERMEDIATE FILAMENT CYTOSKELETON
